17-hydroxy-4,7,10,13,15,19-docosahexaenoic acid
Homo sapiens, Harmonizome dataset CTD Gene-Chemical Interactions

Link: http://ctdbase.org/detail.go?type=chem&acc=C062894
Set type: chemical
Association: gene-chemical associations by manual literature curation
Measurement: association by literature curation

Genes (11):
- TNF (tumor necrosis factor)
- CXCL2 (C-X-C motif chemokine ligand 2)
- RELA (RELA proto-oncogene, NF-kB subunit)
- IFNG (interferon gamma)
- IL6 (interleukin 6)
- IL1B (interleukin 1 beta)
- CXCL1 (C-X-C motif chemokine ligand 1)
- ALOX5 (arachidonate 5-lipoxygenase)
- CCL2 (C-C motif chemokine ligand 2)
- PPARG (peroxisome proliferator activated receptor gamma)
- MPO (myeloperoxidase)
